Organism: Homo sapiens
Source: DGIdb

Targets (17):
- HTR1A (5-hydroxytryptamine receptor 1A): agonist; ChEMBL
- HTR1B (5-hydroxytryptamine receptor 1B): agonist; ChEMBL
- HTR1D (5-hydroxytryptamine receptor 1D): agonist; ChEMBL
- HTR1E (5-hydroxytryptamine receptor 1E): agonist; ChEMBL
- HTR1F (5-hydroxytryptamine receptor 1F): agonist; ChEMBL
- HTR2A (5-hydroxytryptamine receptor 2A): agonist; ChEMBL
- HTR2B (5-hydroxytryptamine receptor 2B): agonist; ChEMBL
- HTR2C (5-hydroxytryptamine receptor 2C): agonist; ChEMBL
- HTR3A (5-hydroxytryptamine receptor 3A): agonist; ChEMBL
- HTR3B (5-hydroxytryptamine receptor 3B): agonist; ChEMBL
- HTR3C (5-hydroxytryptamine receptor 3C): agonist; ChEMBL
- HTR3D (5-hydroxytryptamine receptor 3D): agonist; ChEMBL
- HTR3E (5-hydroxytryptamine receptor 3E): agonist; ChEMBL
- HTR4 (5-hydroxytryptamine receptor 4): agonist; ChEMBL
- HTR5A (5-hydroxytryptamine receptor 5A): agonist; ChEMBL
- HTR6 (5-hydroxytryptamine receptor 6): agonist; ChEMBL
- HTR7 (5-hydroxytryptamine receptor 7): agonist; ChEMBL

Compound: DEXFENFLURAMINE HYDROCHLORIDE
